# regulation of intracellular signal transduction

Organism: Candida albicans SC5314
Source: Gene Ontology annotations
Aspect: biological process
Evidence codes: IBA biological aspect of ancestor

Any process that modulates the frequency, rate or extent of intracellular signal transduction.

Genes annotated directly (3):
- BUD2 (Bud2p): involved in, IBA
- CAALFM_C406670WA (uncharacterized protein): involved in, IBA
- IRA2 (Ras GTPase activating protein): involved in, IBA

Further genes annotated to more specific terms (72):
ASC1, BUB2, CAALFM_C104780CA, CAALFM_C109610WA, CAALFM_C109910CA, CAALFM_C200870WA, CAALFM_C202930CA, CAALFM_C206090WA, CAALFM_C207020CA, CAALFM_C304460WA, CAALFM_C600260WA, CAALFM_C603380WA, CAALFM_C701270CA, CAALFM_C702090CA, CAALFM_C702670WA, CAALFM_C703480WA, CAALFM_CR01130WA, CAALFM_CR03180WA, CAALFM_CR08680CA, CAALFM_CR10510WA, CDC14, CDC28, CDC5, CDC55, CGR1,
CHK1, CLA4, CMK2, CPP1, CSC25, CST20, GCN2, GCN3, GEA2, GLC7, GTR1, IML1, IPL1, LRG1, MKC1, MKK2, MOB1, MSB2, NPR2, OFD1, PDE1, PDE2, PPZ1, PSY4, PTC1,
PTP3, RAD6, RAS1, RGD1, RHB1, RPS23A, RTS1, SAC7, SAP30, SDD3, SEC13, SEC7, SEH1, SNF1, SRV2, SSK1, SSK2, TEP1, TFS1, TPD3, TSC2, YPK1

Identifier: GO:1902531
Synonyms: regulation of intracellular signaling cascade; regulation of intracellular signaling chain
Parent terms: is a regulation of signal transduction
Regulates: regulates intracellular signal transduction
Child terms with annotated genes: regulation of TOR signaling (21); regulation of hippo signaling (1); regulation of MAPK cascade (18); regulation of calcium-mediated signaling (4); regulation of small GTPase mediated signal transduction (20); regulation of phosphatidylinositol 3-kinase/protein kinase B signal transduction (1); regulation of stress-activated protein kinase signaling cascade (3); regulation of cAMP/PKA signal transduction (3); regulation of cell cycle checkpoint (6); negative regulation of intracellular signal transduction (33); positive regulation of intracellular signal transduction (27); regulation of SREBP signaling pathway (4)
